GO term: citrate:succinate antiporter activity
Species: Homo sapiens
Database: Gene Ontology annotations
Description: Enables the transfer of a solute or solutes from one side of a membrane to the other according to the reaction: citrate(out) + succinate(in) = citrate(in) + succinate(out).
Identifier: GO:0015515
Parent terms: is a succinate transmembrane transporter activity; is a antiporter activity; is a citrate secondary active transmembrane transporter activity
Aspect: molecular function
Evidence codes: EXP inferred from experiment

Genes annotated directly (1):
- SLC25A1 (solute carrier family 25 member 1): enables, EXP PMID:29031613
